NFIA (nuclear factor I A)
Homo sapiens, ChEA3, ARCHS4 co-expression library

Content: the 300 genes whose expression follows the factor's most closely across public RNA-seq samples

Co-expressed genes (300):
NFIB, BCL11A, DPYSL2, FOXG1, SOX4, SOX11, SOX5, NEUROD6, NUDT3, ADD2, MARCKS, TCF4, BCL11B, ZFPM2, MAP1B, CNTNAP2, SLC35F1, XPR1, SRGAP2B, RUNX1T1, MPPED2, AKT3, EPHA5, TP53BP1, SRGAP2C,
CCND2, NHSL1, ITGB8, CBX5, MARCHF6, MYT1L, TUBA1A, ETNK1, MAP2, FAM171B, EFR3B, NTRK3, DAB1, SNCAIP, KCNQ3, ZNF286B, ACVR2A, KIDINS220, ARRDC3, ZNF286A, PTPRZ1, DCX, GRIA1, ST6GAL2, EPHA7,
NBEA, STMN1, AMER2, PPP2R2B, FAM110B, CRB1, JAM2, WNK3, BICD1, SRSF6, ZBTB18, KIAA0408, PHACTR3, PTBP2, APC, CSRP2, TBC1D24, ST8SIA1, TIGD1, SEZ6, ADNP, KAT6B, PDS5B, TULP4, HUNK,
TTC3, ELOVL6, TRIM2, RNF182, CREB5, CDON, SPIRE1, LRRTM4, FXYD6, RO60, FUT9, PGAP1, FAM117B, TIAM2, POGZ, SNX27, CORO2B, HECW1, ST18, GPR12, RFX4, USP3, LCOR, SYNE2, SOX9,
LRRC49, KIF21A, ENAH, SLC1A3, SLCO5A1, AUTS2, ROBO2, ST8SIA2, ZNF532, PTPRD, PPFIA2, ANK2, JAKMIP2, SUGT1, NPAS3, TENM4, SLC44A5, SHISA2, CASP2, WIPF3, INTU, NDST4, FAT4, NXNL2, LMO3,
MN1, SGPL1, CTTNBP2, PRKCA, NLGN1, THSD7A, NREP, QKI, TBL1XR1, NEXMIF, RUFY3, SSBP2, CDH7, PAK5, ATRX, EFNB2, GRIA3, GSTA4, ZNF518B, ASXL3, AKAP9, CAMKV, GPM6B, LIX1, CHD7,
MMS22L, RNFT2, ZNF429, PHIP, ATP1B2, ELAVL4, WDR1, INSR, GRIK3, KCNN3, SLC24A2, SZRD1, EMX1, VN1R76P, CEP170, MAGI2, CTNND2, CLVS1, SBNO1, CPEB4, SRSF3, AFF3, AGO1, SKA2, ADGRB3,
GLI3, ARID2, NOL4, MPDZ, PON2, FER, CHD9, CEP97, ADAMTS3, MORF4L1, ZNF292, KCNH7, SEMA3A, NKAIN3, GLCCI1, KLHL28, CEP95, MIR1915HG, ZNF300, OAZ1, SRGAP3, DDAH1, KAZN, TMC2, AEBP2,
GPR137C, PAFAH1B2, BPTF, MARK1, SCHIP1, MID1, ZDHHC15, GPRASP3, ZNF124, PCDH9, ZBTB20, FABP7, NCAM1, RAB35, RPL12, FZD3, TNRC6B, PDE1A, THAP12P9, DCLRE1C, TCF12, REV3L, ATP8A2, TRMT9B, TIA1,
IQCF3, MASP1, ZNF704, FAM234B, KMT2C, PPP6R1, TSC1, RUFY2, U2AF2, SALL3, CSNK1A1, CSRNP3, KIAA0232, ANKRD36, POU3F3, PFN2, SNRPGP10, KCTD6, LRCH2, DYNAP, PFN1, MAPK1IP1L, KIFAP3, PHYHIPL, SOX6,
MOGS, RAB5C, GLYATL1P2, CDO1, SDF4, KIF1B, FAM13C, ANKRD20A19P, LRRC7, GARNL3, HNRNPL, SLC6A15, EPHA4, DELEC1, STOX2, ANKRD10, PPP1R9A, TPM3, SCRG1, RSF1, DAAM1, CXADR, MAP3K13, PPP1R17, PTPN4,
RPAP2, ABI2, CDC42BPA, NOL4L, MLLT11, FCF1P6, PLXNA2, ZEB2, FEZF2, ZC2HC1A, BCHE, EML1, CFAP69, CACNA1E, HMGB1, IGDCC4, VN1R81P, RAB1B, CLASP2, HEPN1, ISY1-RAB43, SHANK2, ALDH6A1, ZNF570, KBTBD6
